Organism: Homo sapiens
Source: ChEA3 tissue library, lymphatic
Content: genes co-expressed with the factor in samples of this tissue

Co-expressed genes (300):
POPDC3 NT5E CCN2 BNC1 MTND6P3 HMGA2 RTN4 PVR RP11-989E6.13 TRAM2 IFNE UCHL1 SERPINE1 ANXA2P1 CLIC4 RPSAP52 RGS20 TMEM158 RGS4 NES PRSS23 POLR3G IFNWP19 VIM TNFSF18
COL13A1 ESX1 FKBP1A QSOX1 PTX3 FJX1 MEIOB TAF7L ANO4 EPHB2 FRMD6 TFPI2 GAL CAPN2 MYOF SH2D5 CYTL1 MATN3 PSMD4P1 ROBO4 APLP2 GPX8 ECE1 SLC6A15 ITGA3
PLXNA2 HRH1 NEFH MCAM TXNRD1 C8orf48 RP5-1121H13.1 ASAP2 EN2 PPIAP9 MARCHF4 APLN NIBAN2 KCTD8 C14orf39 CD109 DKK1 AC234582.2 PDGFB RP11-270L13.1 CCBE1 ZNRF2P1 IKBIP PLCB3 CKAP4
HMGA1 EHD4 RP11-80H5.5 CCIN ESM1 UBTD1 CD59 KRTAP2-3 AC009299.5 DLL3 ARSJ PEAR1 ANKRD1 HOXB8 ENG GIPC1 NKAPL LOXL2 EVC NHLRC1 RAB3B FBLIM1 DDAH1 HES2 HOXA11
CACNG6 RP11-79P5.3 LAMB1 POPDC1 MMP1 FGF5 LRRC38 SPOCD1 AJUBA RIN1 PODXL PROCR RAI14 RP11-443P15.2 XXBAC-BPG32J3.22 LRRC8A RAC3 HELZ2 ANKRD33 IGF2BP2 ANKRD13B RGMB GPRIN1 CTC-550B14.1 CTD-3162L10.5
FKBP1C AFAP1 SLC35E4 KRT8P49 WLS MCFD2 GCK C19orf81 RANP1 IPO7 CALU DKK3 PHLDA2 IRX4 DIRAS3 ARHGEF28 PXDN KIAA1549L KISS1 NQO1 PFKP BCAR1 EHD2 PCDHGA12 ARHGAP23
PDPN CLDN11 NAV2 ZFR2 DUSP5P1 STEAP1B CAV1 ANLN RAD21L1 GRIN2D RP11-578F21.10 CCDC188 DBN1 ITGA5 PGF TUBB6 LMNB2 KIF3C CTB-60B18.10 ADORA2B MORF4L2P1 FADS1 MARVELD1 RP11-566K11.2 ZNF185
RP11-1085N6.1 PLAT MEX3D CTXN1 ALX1 GNA11 ESAM LRRIQ1 ZNF560 RP11-708H21.1 FNDC10 THSD4 LRFN4 LINC02693 PNMA2 CAVIN1 GAPDHP67 SH3GL1 TCF15 RP1-290F12.3 SMURF2 DCBLD2 CBARP SLC7A11 SYDE1
ENKUR PLOD1 ADGRL4 CEP55 ERCC2 PCDHGA11 VEPH1 PLOD2 SHC1 CDC42BPB GCLM NRSN2 RP11-386G11.11 ANKRD63 NETO2 PPP1R14B NR2F1 STC2 MYEOV CSE1L IRX5 TPD52L2 ITGB5 NYAP1 BTF3P10
AGRN IFIT3 MESP2 ZC3H7B E2F7 ANXA2 ADAM15 GPR156 HSPA8P6 GPR176 ICMT HSPG2 AC005307.3 BOK RCN3 TRIB3 ACOT7 EVA1B HOXA2 LMNA RIGI GREB1L PTPN14 SUSD5 CLEC14A
RP11-509M23.1 PALM2AKAP2 KRT8P18 WNK4 A3GALT2 NPM1P12 KIFBP SLC9A1 SH3RF3 CYP4F60P HOXD1 FTH1P23 RP11-603B24.2 APP MRGPRX3 FKBP14 SHROOM2 HTR1D USP18 FOXC2 MTND4P6 SLC12A2 C11orf91 MYCT1 NOP56P1
ATAD3A ZNF541 ANXA5 LAMC1 NTSR1 EPHA2 RP11-324J13.1 TRIP13 CDH5 CPA4 ACTN4P1 RPL36AP10 GPC1 SHB REXO2 KRT18P11 RGS17 CTB-60B18.22 YBX1P10 SSR3 EDN1 ISG15 VAMP3 RPP40 S100A3

Transcription factor: GBX2 (gastrulation brain homeobox 2)
